# L-malate dehydrogenase (NAD+) activity

Organism: Homo sapiens
Source: Gene Ontology annotations
Aspect: molecular function
Evidence codes: EXP inferred from experiment; IBA biological aspect of ancestor; IDA direct assay; IEA electronic annotation; IMP mutant phenotype

Catalysis of the reaction: (S)-malate + NAD+ = oxaloacetate + NADH + H+.

Genes annotated directly (4):
- MDH1 (malate dehydrogenase 1): enables, EXP PMID:3052244; IEA; IBA
- MDH1B (malate dehydrogenase 1B): enables, IBA
- MDH2 (malate dehydrogenase 2): enables, EXP PMID:16740313; IDA PMID:16740313; IDA PMID:27989324; IMP PMID:6576816; 2 more
- PHGDH (phosphoglycerate dehydrogenase): enables, IEA

Complexes and other annotated entities (1):
- Hydride transfer complex: enables, IDA PMID:34547241

Identifier: GO:0030060
Synonyms: NAD-L-malate dehydrogenase activity
Parent terms: is a malate dehydrogenase activity; is a oxidoreductase activity, acting on the CH-OH group of donors, NAD or NADP as acceptor
